membrane depolarization during bundle of His cell action potential
Gallus gallus, Gene Ontology annotations

The process in which bundle of His cardiac muscle cell membrane potential changes in the depolarizing direction from the negative resting potential towards the positive membrane potential that will be the peak of the action potential.

Identifier: GO:0086048
Synonyms: membrane depolarization during bundle of His cardiac muscle cell action potential
Parent terms: is a membrane depolarization during cardiac muscle cell action potential; part of bundle of His cell action potential
Aspect: biological process
Evidence codes: IEA electronic annotation

Genes annotated directly (1):
- CACNA2D1 (calcium voltage-gated channel auxiliary subunit alpha2delta 1): involved in, IEA
